ruffle assembly
Mus musculus, Gene Ontology annotations

The aggregation, arrangement and bonding together of a set of components to form a ruffle, a projection at the leading edge of a crawling cell; the protrusions are supported by a microfilament meshwork. The formation of ruffles (also called membrane ruffling) is thought to be controlled by a group of enzymes known as Rho GTPases, specifically RhoA, Rac1 and cdc42.

Identifier: GO:0097178
Synonyms: membrane ruffle formation; membrane ruffling
Parent terms: is a ruffle organization; is a plasma membrane bounded cell projection assembly
Aspect: biological process
Evidence codes: IBA biological aspect of ancestor; IDA direct assay; IEA electronic annotation; IMP mutant phenotype; ISO sequence orthology; ISS sequence or structural similarity; NAS non-traceable author statement

Genes annotated directly (14):
- Aif1l (allograft inflammatory factor 1-like): involved in, IBA
- Rac1 (Rac family small GTPase 1): involved in, IMP PMID:10934045; IEA; ISO
- Pip5k1a (phosphatidylinositol-4-phosphate 5-kinase, type 1 alpha): involved in, ISS; IEA; ISO
- Inppl1 (inositol polyphosphate phosphatase-like 1): acts upstream of or within, IMP PMID:21624956
- Aif1 (allograft inflammatory factor 1): involved in, IMP PMID:10934045; NAS PMID:17011575; IBA
- Ston1 (stonin 1): acts upstream of or within, IMP PMID:26437238
- Snx10 (sorting nexin 10): acts upstream of or within, IMP (occurs in osteoclast) PMID:25811986
- Bag4 (BCL2-associated athanogene 4): involved in, IMP PMID:21712384
- Sh3bp1 (SH3-domain binding protein 1): involved in, IMP PMID:7621827
- Cspg4 (chondroitin sulfate proteoglycan 4): acts upstream of or within, IDA PMID:26437238
- Inpp5k (inositol polyphosphate 5-phosphatase K): involved in, ISS; IEA; ISO
- Arf6 (ARF GTPase 6): involved in, IEA; ISO
- Arhgef26 (Rho guanine nucleotide exchange factor 26): acts upstream of or within, IMP PMID:23372835
- Pdgfrb (platelet derived growth factor receptor, beta polypeptide): acts upstream of or within, IDA PMID:26437238
